Entamoebiasis
Homo sapiens, Rat Genome Database disease ontology annotations

Infection with amoebae of the genus ENTAMOEBA. Infection with E. histolytica causes DYSENTERY, AMEBIC and LIVER ABSCESS, AMEBIC.

Identifier: DOID:9008865
Synonyms: amoebiasis due to Entamoeba histolytica; entamoebiases
Parent terms: is a amebiasis
Evidence codes: EXP inferred from experiment; ISO sequence orthology

Genes annotated directly (8):
- IFNG (interferon gamma): EXP from CTD PMID:16374615; ISO PMID:29255076
- IL10 (interleukin 10): EXP from CTD PMID:16374615
- IL1B (interleukin 1 beta): EXP from CTD PMID:16374615
- IL2 (interleukin 2): EXP from CTD PMID:16374615
- IL5 (interleukin 5): EXP from CTD PMID:16374615
- IL6 (interleukin 6): EXP from CTD PMID:16374615
- NFKB1 (nuclear factor kappa B subunit 1): severity, ISO PMID:20086086
- TLR4 (toll like receptor 4): ISO PMID:15910421
